regulation of protein complex disassembly
Homo sapiens, miEAA, miRPathDB GO Biological process mature

microRNAs (9):
- hsa-miR-27a-3p
- hsa-miR-491-5p
- hsa-miR-3175
- hsa-miR-494-3p
- hsa-miR-130b-3p
- hsa-miR-130a-3p
- hsa-miR-34a-5p
- hsa-miR-145-5p
- hsa-miR-331-3p
